Organism: Danio rerio
Source: FishEnrichr library GO Cellular Component 2018
Set type: genes annotated to a Gene Ontology cellular component

Genes (27):
arcn1a, arcn1b, arfgap2, arfgap3, clta, cltb, copa, copb1, copb2, cope, copg2, copz1, copz2, dipk2aa, dipk2ab, klhl12, necap1, necap2, pef1, sar1ab, sar1b, sec13, sec23a, sec23b, sec31a,
sec31b, tmed3

Gene set: vesicle coat (GO:0030120)
